Organism: Mus musculus
Source: MSigDB 2026.2.Mm, GO biological process

Members (791):
Tcf7l2 Ptch1 Safb Esr1 Eif4e Ticam1 Mir182 Nr2c2 Mir350 Mir194-2 Hdac1 Cxcl5 Bad Tnip2 Ephx1 Mir202 Hmga2 Mir10a Adcy5 Nfkbib Mir29b-1 Cd14 Ly96 Mir7b Or51h1
Cyp26b1 Ncoa3 Yap1 Mir30c-1 Dnm1l Kank2 Pck1 Foxo1 Ccl28 Ugt1a8 Gprin3 Adcy2 Mir181c Serpine1 Ankrd1 Epha3 Hdac8 Ticam2 Or51e1 Malt1 Ufm1 Mir381 Cxcl9 Cmpk2 Taf7
Myog Tfpi Ncl Or51b6 Cdk19 Spp1 Or51ag1 Gpr155 Foxp1 Insig1 Ccl21b Or51a39 Akt1 Cr2 Il12a Trim68 Mup3 Pak1 Pgr Ctr9 Zfp366 Defb21 Pck2 Kcnk10 Mir29a
Pf4 Or56a5 Or51a5 Irgm1 Pdk3 Foxa1 Nuggc Havcr2 Sgms1 Or51f5 Ccna2 Ptk6 Cflar Mir21a Ncoa2 Clock Ankrd13c Trim41 Lmo3 Lats1 Cx3cl1 Cdk4 Ndufa13 Or51ai2 Trim12c
Nrip1 Mir150 Pdk4 Ugt1a6a Phb2 Gfi1 Il1b Nfe2l1 Ppard Pdcd4 Ppara Dgkq Creb1 Adamts13 Mir199a-2 Prkca Trim30a Adam9 Nr0b1 Mir409 Arid5a Plcg2 Ramp3 Kmt2d Mir467d
Adcy3 Ldoc1 Vps54 Mmp2 Plscr1 Dab2ip Tesc Mapk1 Ahr Skp2 Agtr1b Hcn2 Esrrb Tead1 Bdnf Gbp6 Mgarp Ugt1a1 Kif18a Mir24-1 Tlr4 Padi2 Ubr5 Mir431 Mir147
Crebrf Epsti1 Trim24 Inhba Vdr Defa2 Ddx5 Rwdd1 Gbp5 Ppargc1b Ppp1r9b Lpar1 Pde4d Ghsr Actr3 Cd200 Acaca Nod2 H2az1 Mir194-1 P2ry6 Mir199a-1 Ufsp2 Or56b2 Atp1a2
Ywhah Hdac2 Mir466b-1 Selenos E2f1 Cd180 Srebf1 Tspo Gbp10 Sphk2 Heyl Cyp7a1 Mir139 Mir181b-2 Mir223 Ep300 Trib1 Ntrk2 Plaa Prkd1 Paf1 Mir224 Mup5 Pabpn1 Cry1
Cxcl2 Tnip3 Elk1 Abhd2 Cebpb Ccr7 Ghrhr Fshr Bpi Prpf8 Cd80 Sstr4 Med1 Ncoa1 Rora Tnfaip3 Ppm1e Nr1d1 Paqr8 Ppp5c Ccnb1 Bmp6 Or51q1 Or51a25 Gnai1
Pid1 Cebpe Nr1h3 Ptger3 Pld2 Gm42742 Errfi1 Traf6 Slc12a2 Or51f1d Or51e2 Ddx18 Atp5f1a Ugt1a2 Or56a3b Klf9 Mir466b-8 Gch1 Ripk2 Mir26b Cry2 Il36b Ufl1 Brinp1 Klf4
Tlr9 Epha5 Cd55b Mir30b Kat5 Ptges3 Mir98 Mir323 Atm Mir142 Mir383 Nlrp3 Zfp36l2 Abl1 Mup1 Itga2 Oaz1 Mir486 Cd68 Tlr1 Gh Gpld1 Plscr3 Gsk3b Ccdc62
Rhox13 Spi1 Mir193a Or51aa5 Egfr Trerf1 Sirt1 Cd84 Ogt Mir598 Kdm3a Adcy8 Ptgdr Or51k1 Sgk1 T Ar Nfatc4 Or56b34 Mir466p Defa3 Or51l14 Lyn Zc3h12a Gdnf
Add1 Abca1 Cst11 Rplp0 Nfkbil1 Mir184 Mir181a-2 Or51a24 Mstn Mir7-1 Pdia3 Scnn1g Hmgb1 Ldlr Il1a Pde4b Gata1 Or56a3 Cx3cr1 Ly86 Or51d1 Cd300lb Or51a10 Cdc73 Casr
Myd88 Tut4 Mrc1 Col1a1 Lcn2 Adam15 Plscr2 Trim30d Upf1 Mir501 Calr Or51b4 Usp8 Smo Strn3 Slc2a2 Mir500 Tmf1 Ednrb Npas4 Or51s1 Sirpa Cyp7b1 Brinp2 Tifab
Prkaa2 Hes1 Or51b6b Hsp90aa1 Ptk7 P2ry4 Rela Mir425 Crhbp Cxcl3 Or56b1b Usp26 Ddit4 Ptger4 Rap1b Mir217 Axl Irak4 Sfrp1 Eif4ebp1 Or51q1c Anxa1 Ube2i Mmp8 Or51g2
Jak2 Fos Sstr2 Oprk1 Gsk3a Or56b1 Zfp764 Akap13 Zfp36 Mir27a Syk Hnrnpu Ruvbl2 Fes Mir29b-2 Wnt5a Or51a43 Pycard Inhbb Mir3099 Mirlet7a-2 Irf3 Or51ab3 Krt13 Stc1
Efna5 Uri1 Glrx Or51k2 Pde3a Cpe Slc39a9 Ctsg Jund Kcnmb1 Mir293 Safb2 Or51v8 Gstp1 Rnf6 Il6 Ugt1a7c Or51v14 Rxrb Scgb2a2 Map2k7 Mir494 Kdm6a Phc1 Hmgb2
Atp1a1 Shpk Kcnk4 Irak1 Vps11 Tnfrsf1a Prmt2 Rnf4 Aldh1a2 Etnppl Mup11 Kcnk2 Or51a7 Wbp2 Ltf Neurod1 Irak2 Hsf1 Lbh Mir181a-1 Ccl19 Fbp1 Gbp2b Gdap1 Smarca4
Tnip1 Kmo Ddx17 Trip4 Sbno2 Ptk2b Cldn1 Or51aa2 Rbfox2 Stap1 Mir155 Pias2 Cartpt Mn1 Irgm2 Nfkbiz Scimp Litaf Mup4 Nr3c2 Mir205 Tnf Src Mir672 Dnaja1
Cnot9 Shq1 Vps18 Ces1e Srarp Tnfrsf1b Adipor2 Nkx3-1 Hoxa1 Il12b Cdon Or51m1 Isl1 Aqp1 Kdm4c Tbx1 Ptpn22 Il17a Kdm5d Sox10 Tgfb1 Ncor1 Prkaa1 Or51ah3 Snai2
Mirlet7g Ephb2 Rnf14 Myb Or51f23b Cxcl13 Ube3a Phb1 Crh Lilrb4a Mup2 Nodal Adcy6 Zfp703 Or51f1 Lrp6 Or51a8 Mir466e Star Akr1c18 Paqr7 Cdk12 Or51f1e Or51g1 Nfkbia
Uba5 Klrk1 Akap8 Dnaaf4 Bcr Ifnb1 Tat Mtdh Mir146 Ass1 Zdhhc7 Mir484 Grip1 Mir30d Rarg Dag1 Snrnp70 Sstr1 Mir466b-3 Irak3 Cav3 Tead2 Igtp Trim30c Xpo1
Rap1a Smarcd1 Prdm1 Carm1 Cnot3 Ptgfr Ptpn6 Il36rn Rxra Trp63 Agtr2 Bcl10 Plcb1 Mir24-2 Pou4f1 Lep Mef2c Mir466c-1 Map2k3 Mir16-2 Or51af1 AA986860 Mir345 Slc6a4 Mir140
Or51a6 Ugt1a6b Ddrgk1 Mir433 Mir107 Drd2 Or51ac3 Parp1 Mir466 Snw1 Nfkb1 Fdx2 Or51i2 Zfp36l1 Cd6 Cyp26a1 B2m Gper1 Gbp2 Htra2 Cyp27b1 Mir200c Vim Mif Sash1
Ptpn11 Osr1 Rpl32 Mir26a-2 Scnn1a Tlr6 Cfh Cactin Mettl21c Slc5a5 Il1f10 Yes1 Bmp4 Cd36 Cnot1 Mir30c-2 Fam210b Scnn1b Tbxa2r Meiosin Mir210 Nos2 Insig2 Or51f2 Hmgcs2
Gm45837 Sox9 Esrra Sva Dgat2 Ucp1 Esr2 Cd86 Ccr5 Mir15a Nos3 Xbp1 Mir146b Foxo3 Casp1 Pim1 Rxrg Rorc Tnfsf4 Penk Trem2 Brinp3 Hdac6 Ifng Mapk8
Ankk1 Edn1 Or51i1 Bmal1 Park7 Cxcl16 Id3 Adcy1 Mgst1 Slc7a5 Cxcl10 Pax2 Mir466b-2 mt-Nd3 Irf8 Stat1 Rara Or56a41 Mir125a Fam107a Lbp Nr3c1 Ntrk3 Daxx Lpl
Ccl21a Tlr2 Ugt1a9 Pxn Rorb Fdx1 Il10 Abcb4 Mir342 Hadhb Capn2 Rest Cxcl15 Pten Or51h5 Or51t4 Ces1a Casp7 Rps6kb1 Irs1 Stra8 Esrrg Trim5 Cd55 Abl2
Mir7-2 Mapk14 Foxh1 Nr1h4 Efnb2 Or51p1 Ptger2 Mir23b Gpbar1 Alox12 Agtr1a Ccl27a Or51f23 Ces1f Phex Npc1 Ffar3 Spon2 Pou4f2 Smyd3 Serpinf1 Fbxo32 Hand2 Btg2 Gbp3
Trim63 Map4k1 Per1 Ccl2 Or51b17 Igf1 Tbx2 Zmiz1 Dab2 Osbpl7 Gnas Myod1 Fcgr4 Il36g Git1 Casp9 Prkce Or56b35 Cyba Ube2l3 Hoxa2 Ncf1 Calcoco1 Brca1 Twf2
Cpt1a Aicda Or51l4 Zfp747 Mir26a-1 Psmc3ip Mapk3 Adtrp Thap11 Rhoa Zbtb7a Zfp747l1 Cnot2 Fkbp4 Tcf21 Scarb1 Prdx2 Ffar2 Il18 Ncor2 Cftr Mir511 Sstr5 Nedd4 Msx2
Mlc1 Ret Il36a Acod1 Cyp24a1 Plscr4 Chmp5 Lancl2 Or56a4 Camp Or51r1 Zfp683 Ptafr Lcor Ltk Cps1

Gene set: GOBP_CELLULAR_RESPONSE_TO_LIPID
cellular response to lipid
Exact source: GO:0071396
